# POU6F1 (POU class 6 homeobox 1)

Organism: Homo sapiens
Source: ChEA3 tissue library, heart
Content: genes co-expressed with the factor in samples of this tissue

Co-expressed genes (300):
TRIP10, PDE4A, RAD23A, SIRT2, MOB3C, ANXA11, MEF2D, APOL3, PNPLA7, YBX3, IPO13, SLC15A3, MAPKAPK2, FLT3LG, SPTBN4, KIF1C, ACADVL, FXR2, RIN3, TBC1D17, PPP3CB, DNAJA3, MAP3K3, CCDC159, NFIC,
RILPL1, CBFA2T3, OPTN, TCHP, PITPNM2, PHF2, SEPTIN4, SLC25A42, ARHGEF37, NFKBIA, MYH14, TNFSF12, CALCOCO2, ARAF, MRPS10, PPP1R12C, ADSS1, GID4, TLE5, USHBP1, ARRDC2, KLC1, TNFRSF25, DRC4, ILKAP,
ABLIM2, STARD8, MAP3K14, MKNK2, PDK2, ECHDC2, KLF10, PLA2G4C, SETD3, HOOK2, MAPKAPK3, ZNF76, RORC, TNS2, PARVB, SEMA6C, DHRS12, TRDN, ZBTB47, GATA2, ART3, PHLDB1, MFGE8, DOCK6, AIFM2,
SEMA3G, UBE2D4, MAT2B, ACO2, SLC49A3, ZFYVE21, NLRC5, MFSD6, INPP5D, GMPR, RNF130, SLC8B1, JMJD6, BECN1, LIMCH1, NFE2L1, TRMT2B, BCL6, CHRD, DLST, MAOB, MAP3K10, SLC25A28, NUB1, SYNPO,
ECSIT, SUPV3L1, EZH1, DGLUCY, MAP3K6, MBD2, DENND4B, GUCD1, TAFAZZIN, SNX15, EEPD1, MINDY1, TOB2, MYO1F, BABAM2, GIMAP5, FCSK, SLC12A7, PDE4C, MRPS15, PPP6R2, ANKH, CCDC69, CPQ, SPG7,
HLA-DRB1, BCL2L2, RHBDF2, NPLOC4, COL28A1, TMEM143, HSPA12B, MTFR1L, ACBD4, CBX7, UBN1, ITPK1, CRAT, MTIF3, FGD3, CTSF, A2M, NRIP2, MOCS1, MUL1, PARP9, CYTH1, FAM219A, P2RY2, SLC17A7,
SLC4A3, FBXO31, UBE2F, FES, ECH1, SYVN1, RASGRP2, ULK3, ME3, OGDH, PARP6, CASKIN2, SYTL3, TACO1, BMAL1, RGS6, N4BP2L1, ACOX2, LPIN3, POMGNT1, ABTB1, ILRUN, IL15, MPP1, RAP1A,
STX4, TMEM8B, CD81, DCAF6, URGCP, VIT, MARK2, HPCAL1, WDR45, INTS11, TSPYL2, PYCR2, CDH23, IFT46, TWF2, ITGB4, ACTN2, IL15RA, SLC27A1, MFN2, KIAA0319L, PPP1R13L, HSF4, FAM120A, KAT5,
FEM1A, PSEN2, PPP1R3F, NFS1, EIF1, GSN, UQCRC1, FBXW4, NMNAT3, DBNDD2, NDRG1, CYP4V2, ARHGAP27, PLXDC1, KAT2B, RAPSN, TTC38, POLM, SHROOM1, ABI3, ZNF276, CRACDL, ASB8, B4GALNT1, C2CD2L,
ITGA7, HSPB8, DUSP26, MAP7D1, MAPT, RP11-343C2.11, SCML1, CLASRP, CARD10, TMEM109, UBE2M, IFRD2, RGMA, ANKS1A, DDX24, ARHGAP25, SRPK3, PCBD2, NDRG4, TDRD10, FOXO4, AKAP8, MPV17, CKM, TNXB,
LCAT, CMBL, MRPL53, CCDC9B, PNPO, IRF1, INPP5K, BCL7B, ARHGEF10L, PDE2A, MTMR14, ADGRG1, LRP5L, RNF115, PARVG, MYOM2, WDR31, ARHGAP9, PNPLA2, TACC2, BLCAP, COQ8A, PRKN, GALNT18, ZNF576,
HDAC11, TFEB, RAB5B, GKAP1, SLC48A1, IRF7, ABR, TPCN1, ALS2CL, CD74, ADAMTSL5, DNAJA2, PSAP, FGR, ASAH1, TOM1, VTI1B, ETFB, VAMP2, AGFG2, VAMP4, DLL1, MAFK, TPO, PPIL2
